# cyp11b2

Organism: Homo sapiens
Source: Harmonizome dataset GeneRIF Biological Term Annotations
Set type: biological term
Association: gene-biological term associations from literature-supported statements describing functions of genes
Measurement: association by literature curation

cytochrome P450, family 11, subfamily B, polypeptide 2. This gene encodes a member of the cytochrome P450 superfamily of enzymes. The cytochrome P450 proteins are monooxygenases which catalyze many reactions involved in drug metabolism and synthesis of cholesterol, steroids and other lipids. This protein localizes to the mitochondrial inner membrane. The enzyme has steroid 18-hydroxylase activity to synthesize aldosterone and 18-oxocortisol as well as steroid 11 beta-hydroxylase activity. Mutations in this gene cause corticosterone methyl oxidase deficiency. [provided by RefSeq, Jul 2008] (NCBI Entrez Gene Database, 1585)

Genes (26):
ACE, AGT, AGTR1, APEX1, ATP1A1, ATP2B3, BDKRB2, CAMK1, CREB1, CYP11B1, CYP11B2, CYP1A2, CYP21A2, GNRH1, GNRHR, HSD3B2, KCNJ5, NEWENTRY, NOS3, NR5A1, PIAS1, PPARG, PPP3CA, PRSS8, REN,
UBE2I
